Organism: Homo sapiens
Source: Enrichr library BioPlex 2017
Set type: proteins that physically interact with the named protein or belong to its complex
Resource: http://bioplex.hms.harvard.edu/

Genes (19):
- ANAPC13 (anaphase promoting complex subunit 13)
- ANO6 (anoctamin 6)
- BUB3 (BUB3 mitotic checkpoint protein)
- CDC16 (cell division cycle 16)
- CRYAB (crystallin alpha B)
- CRYL1 (crystallin lambda 1)
- FOXP3 (forkhead box P3)
- FZR1 (fizzy and cell division cycle 20 related 1)
- GPR156 (G protein-coupled receptor 156)
- GRAP2 (GRB2 related adaptor protein 2)
- HDIP1 (HDAC and MIER1 interacting protein 1)
- KIF2B (kinesin family member 2B)
- MAGIX (MAGI family member, X-linked)
- NCAPH2 (non-SMC condensin II complex subunit H2)
- PENK (proenkephalin)
- SCGN (secretagogin, EF-hand calcium binding protein)
- SLC39A9 (solute carrier family 39 member 9)
- TTLL1 (TTL family tubulin polyglutamylase complex subunit L1)
- ZNF408 (zinc finger protein 408)

Set: CDC23
